# HCFC1

Organism: Homo sapiens
Source: miEAA, NPInter mature

microRNAs (70):
- hsa-miR-105-3p
- hsa-miR-1228-3p
- hsa-miR-1237-3p
- hsa-miR-1248
- hsa-miR-1253
- hsa-miR-1264
- hsa-miR-1295a
- hsa-miR-1299
- hsa-miR-1305
- hsa-miR-134-5p
- hsa-miR-149-3p
- hsa-miR-183-3p
- hsa-miR-187-3p
- hsa-miR-1914-3p
- hsa-miR-193b-3p
- hsa-miR-1972
- hsa-miR-1976
- hsa-miR-205-3p
- hsa-miR-219a-2-3p
- hsa-miR-23a-3p
- hsa-miR-3065-3p
- hsa-miR-3118
- hsa-miR-3119
- hsa-miR-3120-3p
- hsa-miR-3132
- hsa-miR-3151-5p
- hsa-miR-3153
- hsa-miR-3154
- hsa-miR-3189-3p
- hsa-miR-3202
- hsa-miR-369-3p
- hsa-miR-373-3p
- hsa-miR-374a-3p
- hsa-miR-374b-3p
- hsa-miR-374c-5p
- hsa-miR-375-3p
- hsa-miR-380-3p
- hsa-miR-412-3p
- hsa-miR-423-3p
- hsa-miR-4251
- hsa-miR-4261
- hsa-miR-4268
- hsa-miR-4271
- hsa-miR-4279
- hsa-miR-4311
- hsa-miR-466
- hsa-miR-495-3p
- hsa-miR-511-5p
- hsa-miR-513a-3p
- hsa-miR-516a-3p
- hsa-miR-516b-3p
- hsa-miR-524-3p
- hsa-miR-548n
- hsa-miR-548p
- hsa-miR-548t-5p
- hsa-miR-551b-3p
- hsa-miR-570-3p
- hsa-miR-595
- hsa-miR-607
- hsa-miR-608
- hsa-miR-615-3p
- hsa-miR-616-3p
- hsa-miR-646
- hsa-miR-647
- hsa-miR-655-3p
- hsa-miR-7-1-3p
- hsa-miR-7-2-3p
- hsa-miR-762
- hsa-miR-875-3p
- hsa-miR-887-3p
